amino sugar catabolic process
Aspergillus nidulans FGSC A4, Gene Ontology annotations

The chemical reactions and pathways resulting in the breakdown of any amino sugar, sugars containing an amino group in place of a hydroxyl group.

Identifier: GO:0046348
Synonyms: amino sugar breakdown; amino sugar catabolism; amino sugar degradation; aminosaccharide catabolic process; aminosaccharide catabolism
Parent terms: is a amino sugar metabolic process; is a carbohydrate derivative catabolic process
Child terms with annotated genes: N-acetylneuraminate catabolic process (2); glucosamine-containing compound catabolic process (11)
Aspect: biological process
Evidence codes: IEA electronic annotation

Genes annotated directly (1):
- ANIA_11038 (uncharacterized protein): involved in, IEA

Further genes annotated to more specific terms (12):
ANIA_01502, ANIA_11233, ANIA_09012, ANIA_01428, ANIA_05161, ANIA_00221, ANIA_05454, ANIA_09380, ANIA_00299, ANIA_01418, ANIA_01852, chiB
